Organism: Homo sapiens
Source: miEAA, NPInter mature

microRNAs (1):
hsa-miR-100-5p

microRNA set: KATNBL1
